Disease: clubfoot
Species: Rattus norvegicus
Database: Rat Genome Database disease ontology annotations
Description: A bone development disease where one or both are inclined inwards, axially rotated outwards, and pointing downwards with concomitant soft tissue abnormalities.
Identifier: DOID:11836
Synonyms: CCF; clubfeet; Congenital Clubfeet; Congenital Clubfoot; congenital clubfoot with or without deficiency of long bones and/or mirror-image polydactyly; congenital equinovarus
Parent terms: is a bone development disease; is a Talipes
Child terms with annotated genes: Ehlers-Danlos syndrome musculocontractural type 2 (1); distal arthrogryposis type 3 (1); TARP syndrome (1); Richieri Costa-Pereira Syndrome (1); Santos Syndrome (1)
Evidence codes: IEP expression pattern; ISO sequence orthology; ISS sequence or structural similarity

Genes annotated directly (121):
- Aars1 (alanyl-tRNA synthetase 1): ISO from ClinVar PMID:25741868
- Aff3 (ALF transcription elongation factor 3): ISO from ClinVar PMID:25741868
- Alg12 (ALG12, alpha-1,6-mannosyltransferase): ISO from ClinVar PMID:15639192
- Ankrd11 (ankyrin repeat domain 11): ISO from ClinVar PMID:25741868
- Arid1b (AT-rich interaction domain 1B): ISO from ClinVar PMID:25674384
- Ash1l (ASH1 like histone lysine methyltransferase): ISO from ClinVar PMID:25741868
- Atp2b1 (ATPase plasma membrane Ca2+ transporting 1): ISO from ClinVar PMID:25741868
- Atrx (ATRX, chromatin remodeler): ISO from ClinVar PMID:10632111
- Bicd2 (BICD cargo adaptor 2): ISO from ClinVar PMID:23664119
- Bltp1 (bridge-like lipid transfer protein family member 1): ISO from ClinVar PMID:25741868
- Brat1 (BRCA1-associated ATM activator 1): ISO from ClinVar PMID:22279524
- Cacna1e (calcium voltage-gated channel subunit alpha1 E): ISO from ClinVar PMID:17660294
- Caprin1 (cell cycle associated protein 1): ISO from ClinVar PMID:25741868
- Carm1 (coactivator-associated arginine methyltransferase 1): ISO from ClinVar PMID:25741868
- Cdc42 (cell division cycle 42): ISO from ClinVar PMID:25741868
- Cdk13 (cyclin-dependent kinase 13): ISO from ClinVar PMID:25741868
- Cftr (CF transmembrane conductance regulator): ISO from ClinVar PMID:11280952
- Champ1 (chromosome alignment maintaining phosphoprotein 1): ISO from ClinVar PMID:25741868
- Chd3 (chromodomain helicase DNA binding protein 3): ISO from ClinVar PMID:25741868
- Chd7 (chromodomain helicase DNA binding protein 7): ISO from ClinVar PMID:17684005
- Chst14 (carbohydrate sulfotransferase 14): ISO from CTD PMID:20004762
- Cited2 (Cbp/p300 interacting transactivator with ED-rich tail 2): ISO from ClinVar PMID:25741868
- Col1a2 (collagen type I alpha 2 chain): ISO from ClinVar PMID:16705691
- Col2a1 (collagen type II alpha 1 chain): ISO from ClinVar PMID:25741868
- Col3a1 (collagen type III alpha 1 chain): ISO from ClinVar PMID:25741868
- Col4a2 (collagen type IV alpha 2 chain): ISO from ClinVar PMID:22209247
- Col5a1 (collagen type V alpha 1 chain): ISO from ClinVar PMID:25741868
- Col6a1 (collagen type VI alpha 1 chain): ISO from ClinVar PMID:25741868
- Csnk2b (casein kinase 2 beta): ISO from ClinVar PMID:25741868
- Ctnnb1 (catenin beta 1): ISO from ClinVar PMID:25741868
- Cul4b (cullin 4B): ISO from ClinVar PMID:25741868
- Cyp1a1 (cytochrome P450, family 1, subfamily a, polypeptide 1): ISO PMID:21254355
- Ddc (dopa decarboxylase): ISO from ClinVar PMID:25001633
- Ehmt1 (euchromatic histone lysine methyltransferase 1): ISO from ClinVar PMID:19264732
- Ep300 (EP300 lysine acetyltransferase): ISO from ClinVar PMID:25741868
- Ercc4 (ERCC excision repair 4, endonuclease catalytic subunit): ISO from ClinVar PMID:17183314
- Exosc9 (exosome component 9): ISO from ClinVar PMID:25741868
- Flnb (filamin B): ISO from ClinVar PMID:16752402; ISO PMID:27395407
- Gabrb2 (gamma-aminobutyric acid type A receptor subunit beta 2): ISO from ClinVar PMID:25741868
- Gabrg2 (gamma-aminobutyric acid type A receptor subunit gamma 2): ISO from ClinVar PMID:11326275
- Ghsr (growth hormone secretagogue receptor): ISO from ClinVar PMID:14715843
- Gjb4 (gap junction protein, beta 4): ISO from ClinVar PMID:25741868
- Gli3 (GLI family zinc finger 3): IEP PMID:19925654
- Gnb2 (G protein subunit beta 2): ISO from ClinVar PMID:25741868
- Hcfc1 (host cell factor C1): ISO from ClinVar PMID:25741868
- Hdac2 (histone deacetylase 2): ISO from ClinVar PMID:11302704
- Hecw2 (HECT, C2 and WW domain containing E3 ubiquitin protein ligase 2): ISO from ClinVar PMID:25741868
- Hoxd12 (homeo box D12): ISO PMID:16331564
- Hoxd13 (homeo box D13): ISO PMID:16331564
- Ifih1 (interferon induced with helicase C domain 1): ISO from ClinVar PMID:25620204
- Inpp5e (inositol polyphosphate-5-phosphatase E): ISO from ClinVar PMID:15786477
- Kat6b (lysine acetyltransferase 6B): ISO from ClinVar PMID:22265014
- Kif11 (kinesin family member 11): ISO from ClinVar PMID:25741868
- Kif1a (kinesin family member 1A): ISO from ClinVar PMID:25741868
- Klhl40 (kelch-like family member 40): ISO from ClinVar PMID:23746549
- Kmt2a (lysine methyltransferase 2A): ISO from ClinVar PMID:22795537
- Kmt2d (lysine methyltransferase 2D): ISO from ClinVar PMID:18414213
- Kynu (kynureninase): ISO from ClinVar PMID:25741868
- Lama2 (laminin subunit alpha 2): ISO from ClinVar PMID:18700894
- Lama5 (laminin subunit alpha 5): ISO from ClinVar PMID:25741868
- Lins1 (lines homolog 1): ISO from ClinVar PMID:25741868
- Lmx1b (LIM homeobox transcription factor 1 beta): ISO from CTD PMID:19147669
- Lonp1 (lon peptidase 1, mitochondrial): ISO from ClinVar PMID:25741868
- Magel2 (MAGE family member L2): ISO from ClinVar PMID:25473036
- Med13l (mediator complex subunit 13L): ISO from ClinVar PMID:25741868
- Morc2 (MORC family CW-type zinc finger 2): ISO from ClinVar PMID:25741868
- mt-Nd5 (NADH dehydrogenase 5, mitochondrial): ISO from ClinVar PMID:18977334
- Mthfr (methylenetetrahydrofolate reductase): ISO from CTD PMID:16936070
- Myh13 (myosin heavy chain 13): ISO from ClinVar PMID:25741868
- Naa15 (N(alpha)-acetyltransferase 15, NatA auxiliary subunit): ISO from ClinVar PMID:25741868
- Nalcn (sodium leak channel, non-selective): ISO from ClinVar PMID:25683120
- Neb (nebulin): ISO from ClinVar PMID:25741868
- Nek9 (NIMA-related kinase 9): ISO from ClinVar PMID:25741868
- Nexmif (neurite extension and migration factor): ISO from ClinVar PMID:25741868
- Notch2 (notch receptor 2): ISO from ClinVar PMID:19445024
- Nsd2 (nuclear receptor binding SET domain protein 2): ISO from ClinVar PMID:23823660
- Ogt (O-linked N-acetylglucosamine (GlcNAc) transferase): ISO from ClinVar PMID:25741868
- Pclo (piccolo (presynaptic cytomatrix protein)): ISO from ClinVar PMID:25741868
- Pex2 (peroxisomal biogenesis factor 2): ISO from ClinVar PMID:10528859
- Phip (PHIP subunit of CUL4-Ring ligase complex): ISO from ClinVar PMID:25741868
- Piezo2 (piezo-type mechanosensitive ion channel component 2): ISO from ClinVar PMID:24726473
- Pitx1 (paired-like homeodomain 1): ISO from CTD; ISO from OMIM; ISO from ClinVar PMID:25741868; 1 more
- Pkd1 (polycystin 1, transient receptor potential channel interacting): ISO from ClinVar PMID:25741868
- Plod2 (procollagen lysine, 2-oxoglutarate 5-dioxygenase 2): ISO from ClinVar PMID:22689593
- Ppp3ca (protein phosphatase 3 catalytic subunit alpha): ISO from ClinVar PMID:25741868
- Prmt9 (protein arginine methyltransferase 9): ISO from ClinVar PMID:25741868
- Pura (purine rich element binding protein A): ISO from ClinVar PMID:28492532
- Rab23 (RAB23, member RAS oncogene family): ISO from ClinVar PMID:25741868
- Recql4 (RecQ like helicase 4): ISO from ClinVar PMID:12734318
- Rnf13 (ring finger protein 13): ISO from ClinVar PMID:25741868
- Samd9 (sterile alpha motif domain containing 9): ISO from ClinVar PMID:25741868
- Satb2 (SATB homeobox 2): ISO from ClinVar PMID:25741868
- Scaf4 (SR-related CTD-associated factor 4): ISO from ClinVar PMID:25741868
- Scn2a (sodium voltage-gated channel alpha subunit 2): ISO from ClinVar PMID:25741868
- Setbp1 (SET binding protein 1): ISO from ClinVar PMID:25741868
- Sh3tc2 (SH3 domain and tetratricopeptide repeats 2): ISO from ClinVar PMID:14574644
- Ski (Ski proto-oncogene): ISO from ClinVar PMID:19114989
- Slc6a1 (solute carrier family 6 member 1): ISO from ClinVar PMID:25741868
- Snap25 (synaptosome associated protein 25): ISO from ClinVar PMID:25741868
- Spg11 (SPG11 vesicle trafficking associated, spatacsin): ISO from ClinVar PMID:19105190
- Syne1 (spectrin repeat containing nuclear envelope protein 1): ISO from ClinVar PMID:25741868
- Taf1 (TATA-box binding protein associated factor 1): ISO from ClinVar PMID:25741868
- Tbcd (tubulin folding cofactor D): ISO from ClinVar PMID:25741868
- Tgfbr2 (transforming growth factor, beta receptor 2): ISO from ClinVar PMID:25741868
- Tnfrsf13b (TNF receptor superfamily member 13B): ISO from ClinVar PMID:16007086
- Tnni2 (troponin I2, fast skeletal type): ISO from ClinVar PMID:25741868
- Tpm2 (tropomyosin 2): ISO from ClinVar PMID:22832343
- Tpm3 (tropomyosin 3): ISO from ClinVar PMID:25741868
- Trpm3 (transient receptor potential cation channel, subfamily M, member 3): ISO from ClinVar PMID:25741868
- Trps1 (transcriptional repressor GATA binding 1): ISO from ClinVar PMID:11112658
- Trpv4 (transient receptor potential cation channel, subfamily V, member 4): ISO from ClinVar PMID:20037587
- Ttn (titin): ISO from ClinVar PMID:25741868
- Unc13c (unc-13 homolog C): ISO from ClinVar PMID:25741868
- Unc80 (unc-80 subunit of NALCN channel complex): ISO from ClinVar PMID:25741868
- Vps13b (vacuolar protein sorting 13 homolog B): ISO from ClinVar PMID:25741868
- Wapl (WAPL cohesin release factor): ISO from ClinVar PMID:25741868
- Wwox (WW domain-containing oxidoreductase): ISO from ClinVar PMID:16199547
- Zc4h2 (zinc finger C4H2-type containing): ISO from ClinVar PMID:25741868
- Zfp148 (zinc finger protein 148): ISO from ClinVar PMID:25741868
- Zfp292 (zinc finger protein 292): ISO from ClinVar PMID:25741868
- Zfx (zinc finger protein X-linked): ISO from ClinVar PMID:25741868

Genes annotated directly: ISO from ClinVar (12):
Atp1a3, Chmp1a, Dhx9, Dync1h1, Exoc3l2, Fbn2, Irf6, Kcnk9, Kif21a, Kmt2b, Scn4a, Stag1

Genes annotated directly: ISS from MouseDO (5):
Fras1, Ret, Fkbp8, Tcirg1, Grip1

Further genes annotated to more specific terms (4):
- Dse (dermatan sulfate epimerase)
- Eif4a3 (eukaryotic translation initiation factor 4A3)
- Rbm10 (RNA binding motif protein 10)
- Wnt7a (Wnt family member 7A)
